Therapeutic Target Database, successful target

Drugs by highest clinical status
Approved: Plerixafor (antagonist); Motixafortide (antagonist)
Phase 3: Ulocuplumab (antagonist); Balixafortide (antagonist); AMD-070 (antagonist)
Phase 2: TG-0054 (inhibitor); POL-6326 (antagonist)
Phase 1/2: CTCE-9908 (modulator); USL311 (antagonist)
Phase 1: ALX-0651 (inhibitor); CTCE-0214 (agonist); MSX-122 (antagonist); PF-06747143 (antagonist); BMS-936564 (modulator); LY2624587; GMI-1359
Discontinued in Phase 1: Garnocestim (modulator); SURADISTA (modulator)
Preclinical: MAb173
Terminated: KRH-2731 (binder)
Investigative: Cyclo(-D-Tyr-L-Arg-L-MeArg-L-Nal-Gly-) (inhibitor); Cyclo(-D-MeTyr-D-Arg-L-Arg-L-Nal-Gly-) (inhibitor); Cyclo(-D-Tyr-D-MeArg-L-Arg-L-Nal-Gly-) (inhibitor); GSK-812397 (antagonist); AT-009 (antagonist); Cyclo(-D-Tyr-D-Arg-L-Arg-L-MeNal-Gly-) (inhibitor); Cyclo(-D-Tyr-L-Arg-L-Arg-L-Nal-L-Ala-) (inhibitor); Cyclo(-D-Tyr-L-MeArg-L-Arg-L-Nal-Gly-) (inhibitor); Cyclo(-D-Tyr-Arg-Arg-Nal-Gly-) (inhibitor); Cyclo(-D-Tyr-D-Arg-L-Arg-L-Nal-beta-Ala-) (inhibitor); KUR-CXCR4 (modulator); isothiourea-1t (antagonist); Cyclo(-D-Tyr-D-Arg-L-Arg-L-Nal-Sar-) (inhibitor); CX-02; isothiourea-1a (antagonist); ND-401 (inhibitor); CXCR4 gene disrupted T cells (modulator); T134 (antagonist); Cyclo(-D-Tyr-L-Arg-L-Arg-L-Ala-Sar-) (inhibitor); Cyclo(-D-Tyr-D-Arg-L-MeArg-L-Nal-Gly-) (inhibitor); ATI-2341 (agonist); Cyclo(-D-Tyr-L-Arg-L-Arg-L-MeNal-Gly-) (inhibitor); Cyclo(-D-Tyr-D-Arg-L-Arg-L-Nal-L-Ala-) (inhibitor); Cyclo(-D-Tyr-D-Ala-L-Arg-L-Nal-Gly-) (inhibitor); T140 (antagonist); Cyclo(-D-Tyr-D-Arg-L-Arg-L-Nal-D-Ala-) (inhibitor); Cyclo(-D-Ala-D-Arg-L-Arg-L-Nal-Gly-) (inhibitor); CTCE-0324 (modulator); Cyclo(-D-Tyr-L-Ala-L-Arg-L-Nal-Gly-) (inhibitor); Cyclo(-D-Tyr-L-Arg-L-Arg-L-Nal-beta-Ala-) (inhibitor); Cyclo(-D-Tyr-L-Arg-L-Arg-L-Nal-Gly-) (inhibitor); LP-0067 (antagonist); NB-325 (modulator); Cyclo(-D-MeTyr-L-Arg-L-Arg-L-Nal-Gly-) (inhibitor); Cyclo(-D-Tyr-L-Arg-L-Arg-L-Nal-D-Ala-) (inhibitor); Cyclo(-D-Tyr-D-Arg-L-Arg-L-Nal-L-Pic-) (inhibitor); T22 (antagonist); TN-14003 (inhibitor); Cyclo(-D-Tyr-D-Arg-L-Arg-L-Nal-Gly-) (inhibitor); CXCL8 (agonist); viral macrophage inflammatory protein-II (antagonist)

Function: Involved in the AKT signaling cascade. Plays a role in regulation of cell migration, e. g. during wound healing. Acts as a receptor for extracellular ubiquitin; leading to enhanced intracellular calcium ions and reduced cellular cAMP levels. Binds bacterial lipopolysaccharide (LPS) et mediates LPS-induced inflammatory response, including TNF secretion by monocytes. Involved in hematopoiesis and in cardiac ventricular septum formation. Also plays an essential role in vascularization of the gastrointestinal tract, probably by regulating vascular branching and/or remodeling processes in endothelial cells. Involved in cerebellar development. In the CNS, could mediate hippocampal-neuron survival. Receptor for the C-X-C chemokine CXCL12/SDF-1 that transduces a signal by increasing intracellular calcium ion levels and enhancing MAPK1/MAPK3 activation.
Class: GPCR rhodopsin
Synonyms: Stromal cell-derived factor 1 receptor; SDF-1 receptor; NPYRL; Lipopolysaccharide-associated protein 3; Leukocyte-derived seven transmembrane domain receptor; LPS-associated protein 3; LESTR; LCR1; LAP-3; HM89; Fusin; FB22; Chemokine receptor CXCR4; CXCR-4; CXC-R4; CD184 antigen; CD184
Gene: CXCR4
Target: C-X-C chemokine receptor type 4 (CXCR4)
